Gene list: ABCG4
Species: Homo sapiens
Database: Harmonizome dataset Pathway Commons Protein-Protein Interactions
Description: ATP-binding cassette, sub-family G (WHITE), member 4. The protein encoded by this gene is included in the superfamily of ATP-binding cassette (ABC) transporters. ABC proteins transport various molecules across extra- and intra-cellular membranes. ABC genes are divided into seven distinct subfamilies (ABC1, MDR/TAP, MRP, ALD, OABP, GCN20, White). This protein is a member of the White subfamily and is expressed predominantly in liver tissue. The function has not yet been determined but may involve cholesterol transport. Alternate splice variants have been described but their full length sequences have not been determined. [provided by RefSeq, Jul 2008] (NCBI Entrez Gene Database, 64137)
Link: http://www.ncbi.nlm.nih.gov/gene/64137
Set type: interacting protein
Association: protein-protein associations from low-throughput or high-throughput protein-protein interaction data
Measurement: association by data aggregation

Genes (2):
ABCG1, ZDHHC17
